Phenotype: Elevated fecal osmolality
Species: Homo sapiens
Database: Human Phenotype Ontology gene annotations
Description: Abnormally high concentration of feces as assessed by the total number of solute particles per kilogram.
Identifier: HP:0032486
Synonyms: Elevated faecal osmolality
Parent terms: is a Abnormal fecal osmolality

Genes with this phenotype in their diseases (1):
- EPCAM (epithelial cell adhesion molecule): Congenital tufting enteropathy (ORPHA:92050, frequent)
